Compounds and their targets, Probes & Drugs
Organism: Homo sapiens

(2S,3S)-iodoreboxetine: SLC6A2 (biochemical pActivity 7.27); SLC6A3 (biochemical pActivity 5.84); SLC6A4 (biochemical pActivity 5.55)
PD179655: SLC6A2 (biochemical pActivity 7.56); SLC6A3 (biochemical pActivity 6.13)
PD062159: SLC6A2 (biochemical pActivity 7.68); SLC6A3 (biochemical pActivity 7.22); SLC6A4 (biochemical pActivity 7.3)
(R)-DULOXETINE: SLC6A2 (biochemical pActivity 7.8); SLC6A3 (biochemical pActivity 6.18; cellular pActivity 6.18); SLC6A4 (biochemical pActivity 8.06; cellular pActivity 8.59)
PD092446: SLC6A2 (biochemical pActivity 7.8); SLC6A4 (biochemical pActivity 7.16)
PD092432: SLC6A2 (biochemical pActivity 7.92); SLC6A4 (biochemical pActivity 7.52)
PD092440: SLC6A2 (biochemical pActivity 8.05); SLC6A4 (biochemical pActivity 7.24)
PD177955: SLC6A2 (biochemical pActivity 8.08); SLC6A3 (biochemical pActivity 6.28); SLC6A4 (biochemical pActivity 7.29)
PD181515: SLC6A2 (biochemical pActivity 8.21); SLC6A4 (biochemical pActivity 7.1); SLC6A3 (biochemical pActivity 8.28)
PD177956: SLC6A2 (biochemical pActivity 8.61); SLC6A3 (biochemical pActivity 6.39)
Bip-tyr-thr-pro-thr(obzl)-gly: SLC6A2 (cellular pActivity 4.05); SLC6A3 (cellular pActivity 6.41)
KF-A5: SLC6A2 (cellular pActivity 5.04); SLC6A4 (cellular pActivity 5.11)
PD178320: SLC6A2 (cellular pActivity 5.12); SLC6A4 (cellular pActivity 7.82)
PD089648: SLC6A2 (cellular pActivity 5.15); SLC6A3 (cellular pActivity 5.44)
POLYGALATENOSIDE B: SLC6A2 (cellular pActivity 5.22)
PD089708: SLC6A2 (cellular pActivity 5.34); SLC6A3 (cellular pActivity 5.71)
(R)-Norfluoxetine: SLC6A2 (cellular pActivity 5.42); SLC6A3 (cellular pActivity 5.3); SLC6A4 (cellular pActivity 7.74)
PD089688: SLC6A2 (cellular pActivity 5.45); SLC6A3 (cellular pActivity 6.58)
PD180019: SLC6A2 (cellular pActivity 5.47); SLC6A4 (cellular pActivity 7.7)
PD180344: SLC6A2 (cellular pActivity 5.48); SLC6A4 (cellular pActivity 6.2); SLC6A3 (cellular pActivity 5.37)
(±)-Cannabichromenic Acid: SLC6A2 (cellular pActivity 5.49); OPRM1 (cellular pActivity 4.97); HRH1 (cellular pActivity 5.24)
PD093219: SLC6A2 (cellular pActivity 5.5); SLC6A3 (cellular pActivity 5.44); SLC6A4 (cellular pActivity 5.48)
PD093217: SLC6A2 (cellular pActivity 5.64); SLC6A3 (cellular pActivity 7.15); SLC6A4 (cellular pActivity 5.5)
PD178809: SLC6A2 (cellular pActivity 5.76); SLC6A4 (cellular pActivity 5.51); HTR1A (cellular pActivity 8.05)
PD181598: SLC6A2 (cellular pActivity 5.77); SLC6A4 (cellular pActivity 6.44); SLC6A3 (cellular pActivity 6.4)
PD093223: SLC6A2 (cellular pActivity 5.8); SLC6A4 (cellular pActivity 5.17); SLC6A3 (cellular pActivity 7.07)
PD091804: SLC6A2 (cellular pActivity 5.85)
PD177790: SLC6A2 (cellular pActivity 5.85); SLC6A3 (cellular pActivity 6.0); SLC6A4 (cellular pActivity 7.6)
PD091806: SLC6A2 (cellular pActivity 5.9)
PD091812: SLC6A2 (cellular pActivity 5.91)
PD089682: SLC6A2 (cellular pActivity 5.95); SLC6A3 (cellular pActivity 6.81)
PD089349: SLC6A2 (cellular pActivity 5.96); HTR2A (cellular pActivity 7.29)
(S)-NORDULOXETINE: SLC6A2 (cellular pActivity 5.98); SLC6A4 (cellular pActivity 7.67)
PD093235: SLC6A2 (cellular pActivity 6.02); SLC6A4 (cellular pActivity 5.87); SLC6A3 (cellular pActivity 6.1)
PD089540: SLC6A2 (cellular pActivity 6.06)
MDL-28618: SLC6A2 (cellular pActivity 6.06); SLC6A4 (cellular pActivity 6.72)
PD091802: SLC6A2 (cellular pActivity 6.1)
PD178307: SLC6A2 (cellular pActivity 6.11); SLC6A4 (cellular pActivity 7.38)
PD093221: SLC6A2 (cellular pActivity 6.12); SLC6A4 (cellular pActivity 5.11); SLC6A3 (cellular pActivity 6.57)
PD091843: SLC6A2 (cellular pActivity 6.2); SLC6A4 (cellular pActivity 6.54)
